# Mon1-Ccz1 complex

Organism: Caenorhabditis elegans
Source: Gene Ontology annotations
Aspect: cellular component
Evidence codes: IBA biological aspect of ancestor; IEA electronic annotation; IPI physical interaction

A protein complex that functions as a guanine nucleotide exchange factor (GEF) and converts Rab-GDP to Rab-GTP. In S. cerevisiae, this complex consists of at least Mon1 and Ccz1, and serves as a GEF for the Rab Ypt7p.

Genes annotated directly (3):
- sand-1 (Vacuolar fusion protein MON1 homolog): part of, IPI PMID:20434987; IBA
- Y50D4A.4 (Mic1 domain-containing protein): part of, IEA; IBA
- ccz-1 (Vacuolar fusion protein CCZ1 homolog): part of, IPI PMID:20434987; IEA; IBA

Identifier: GO:0035658
Parent terms: is a guanyl-nucleotide exchange factor complex; part of late endosome
